Organism: Mus musculus (genes given as human orthologs)
Source: Harmonizome dataset MPO Gene-Phenotype Associations
Set type: phenotype
Association: gene-phenotype associations from phenotyping studies of knockout mice
Measurement: association by various assays depending on phenotype

Genes (16):
- ERBB3 (erb-b2 receptor tyrosine kinase 3)
- RET (ret proto-oncogene)
- ADAMTS1 (ADAM metallopeptidase with thrombospondin type 1 motif 1)
- CDKN1B (cyclin dependent kinase inhibitor 1B)
- CHGB (chromogranin B)
- APOE (apolipoprotein E)
- CRHR1 (corticotropin releasing hormone receptor 1)
- SOX10 (SRY-box transcription factor 10)
- LEPR (leptin receptor)
- VAMP2 (vesicle associated membrane protein 2)
- STX1B (syntaxin 1B)
- VAV2 (vav guanine nucleotide exchange factor 2)
- NR3C1 (nuclear receptor subfamily 3 group C member 1)
- CYP11A1 (cytochrome P450 family 11 subfamily A member 1)
- SLC23A2 (solute carrier family 23 member 2)
- EGLN3 (egl-9 family hypoxia inducible factor 3)

Gene list: abnormal adrenal medulla morphology
any structural anomaly of the inner portion of the adrenal gland that consists mainly of chromaffin cells which produce, store and secrete neurotransmitters such as epinephrine and norepinephrine (Mammalian Phenotype Ontology, MP_0008289)
Link: http://www.informatics.jax.org/searches/Phat.cgi?id=MP:0008289
